Organism: Canis lupus familiaris
Source: Gene Ontology annotations
Aspect: biological process
Evidence codes: IEA electronic annotation

Genes annotated directly (2):
- NOG (noggin): involved in, IEA
- CHRD (chordin): involved in, IEA

GO term: short-term synaptic potentiation
The process by which synaptic transmission, induced by the arrival of a spike (action potential) at a synapse, acts to increase the amount of neurotransmitter released in response to the arrival of subsequent spikes. This effect is seen when a train of closely space spikes arrives at a synapse with a low initial release probability. It occurs in a timeframe of tens to hundreds of milliseconds.
Identifier: GO:1990926
Synonyms: synaptic facilitation
Parent terms: is a regulation of synaptic plasticity
